Organism: Homo sapiens
Source: Harmonizome dataset HPA Cell Line Gene Expression Profiles
Set type: cell line
Association: gene-cell line associations by differential expression of gene across cell lines
Measurement: gene expression by RNA-seq

High expression (1208):
PREB CARNS1 FER CCDC39 ATAD3C CCDC112 NUDT8 ALG3 CREG1 METTL26 FAM86B2 EEF2KMT REPIN1 ARID5A ACAT1 SEC11C CCT6B PTCD2 FH CX3CR1 UNC93B1 DUSP22 PLPP5 BUD23 SRPRB
MYLK2 SSR3 PRDX5 FCHSD2 LGMN AGK SSR1 SLC25A20 OFD1 LIME1 CDNF BLVRA CNDP2 PRDX4 GEMIN8 KLK1 MBLAC2 SLC37A4 NSMCE1 RPN1 PQBP1 UBE2E1 LTF HIBCH MTO1
TMEM208 NDUFV2 METTL27 TMEM258 LCT PPIB TMEM52 LRRC26 DIMT1 ANKDD1B EIF2A CCDC86 IL3RA TXNDC11 SPCS1 SNU13 SNAI3 MRPS24 NOPCHAP1 KBTBD3 B3GAT3 ST6GALNAC4 ISLR TECR CORO7
PLA2G15 IZUMO4 RTN4RL2 BANF1 FAM3B OGDH LSP1 PUS7 PSMG4 ALDOC ABHD3 ATP5F1A RNF180 TATDN3 PAQR4 RBFA FAU TUT1 FLOT2 DNAJC10 AZGP1 ALG8 MPI WDR74 ACTL6A
MAF FAM86C1P CFAP68 FCMR KRTCAP2 ZSWIM6 FARS2 SSNA1 DNAJA3 ITGB7 UBXN4 ZNRD2 CHCHD4 PYCR2 LGALS4 DENND6B CLIC2 CISD3 RWDD2B DEPTOR KCTD5 ZNF680 HAVCR2 ACSS2 CYBB
ARPP19 TRAP1 OXSM FKBP2 UBA5 IGSF10 RSL24D1 REXO2 DPM2 FRMD3 PIP5KL1 ABHD14A TCEANC ATRAID ABHD14B MZB1 ASB13 CDIP1 CLPX SPATA24 NDUFB5 ADAP2 RAB9A PTGES3 FAM86B1
MACROD1 SLC38A5 SH3GLB2 MYC OSBPL11 SERP1 P2RX5 SLC16A10 TARS2 NDFIP1 ARHGEF3 MYLIP EBP LMBRD1 ATP5PO ZBTB38 CALHM6 HAGHL COG2 NDUFV1 HERPUD1 PGK1 KREMEN2 SND1 ALG1
THAP2 PARVB DNAJC4 POLR3GL FIBP STX5 ACO2 CIAO2A RPS23 SLC25A45 RSPH4A RSL1D1 POLD2 TMEM53 MYO5A METTL23 DPP7 NOL7 SREBF2 IPO11 DDN INTS5 TSPO MRPS18B MCRIP2
ENTR1 TUFM BTBD19 BTF3 CYP51A1 UXT TXNDC5 JMJD8 CEP63 RPRD2 TSR3 PGGT1B GPD1 ATP2B2 KRT16 ANKRD23 AP3B1 DESI1 APOO DNPH1 TRPT1 ANKRD39 EPSTI1 GFM1 NADK
ENTPD8 FAHD2A EXD3 TBL2 CPNE3 SPCS2 MRC1 DTWD1 SPG21 SLC9A9 EIF2D NDUFV3 ADTRP RNF13 DHX36 GCFC2 LILRA6 GAS6 VARS1 CDK2AP2 NLN GPRC5D NDUFS7 ANAPC2 JTB
GPHRA LRRN2 ACP6 DDX28 ITFG1 PEBP1 ATM COX7A2 ALG5 TRIP13 BTN3A3 C15orf61 NSUN4 SRM OXTR TXNIP KCNT1 RASA3 CACNA1D WIPF3 ZNHIT2 MAL RPL7A MYO15A UCHL5
ATP5MC1 STS PFKL INSIG1 ARL2BP YPEL3 MYDGF OXR1 MRPS33 GSPT1 PMM2 FAM174C FAAH2 LYSMD3 ST3GAL6 ERGIC1 RPS6KB2 MAPK3 NTHL1 ACP3 EEF2K TMEM63A PHYHIP ZNF775 ADGRB1
TCF4 TPCN1 BEST3 TMEM243 LY6G5C BCKDK BTN3A1 IMPDH2 MCCC2 PRADC1 ADAM15 COPS2 CD320 ORAI2 GPHRB TTLL12 MRRF TANGO6 BTN3A2 ASS1 SV2B MSL3 RFT1 TFAP4 TKFC
RPL4 COX7B PCYOX1L ATF7IP2 TENT4B NARS2 CNBP UCK2 CCDC78 CXCL12 HLA-A SFTPA1 FADS1 RNF10 ZFAND6 CARMIL1 VPS51 EEFSEC INTS7 ROM1 CD8A TMEM141 SLC30A5 IL21R KRT6A
ALDOB MRPS15 GATD3 RPL3 ARPC5L AIFM1 CYBA GUSB CALHM1 DALRD3 PMS1 SMPD3 MNX1 ENO1 PAIP2B TENT5C FIS1 TMEM59 SLC17A5 SLC33A1 MRPL3 NKD2 GMDS AP3S1 SSR2
TNFSF13 PHKG1 INPP4A TAS2R5 ARF1 EPRS1 SNCAIP PMPCA ALDOA CUTA SH3BP5 EEF1G ZNF717 HINT1 AMY1B REEP4 WWP2 RSRC1 TTC7A ICAM3 SCARB1 TREX1 JCHAIN PEX5L G6PC3
VPS13B FUNDC2 NELFB PDP2 TLR9 CCDC57 CYRIB G0S2 DDO AARS1 SEC62 IARS2 RPS8 FKBP11 TMC2 TXNL1 SP140 ATP5F1D NDUFB11 ACTL10 NPW PPP3R1 CFAP61 ANKRD34A SLC2A6
PROB1 AIRIM SARDH TAPBPL ADCY7 AUP1 TMCC2 ATP5PF DHCR7 KCNH4 C6orf58 C17orf107 UBALD1 HARBI1 EARS2 BHLHA15 CCNL1 EXOC3L4 GART NDUFS8 MICOS10 GRIN2C ZNF524 RPL11 SELPLG
TTC13 TMEM186 ECI1 ESRRG AARSD1 TMT1A RIOK2 RIOX2 TMEM176B STARD5 CYSLTR1 JSRP1 AKR1A1 NDUFA1 IRF5 PIGM CSTB TMEM14B RTN3 FUT6 ADCY5 NAXE RASGRF1 HSD17B10 ACAA2
SLC19A1 DENND4A MED26 AFMID BKGD FOXO3 PTGR3 CDHR5 TBL3 GCDH RUSF1 MAN2A1 TBC1D13 TMEM187 C9orf153 ERN1 SMYD3 TALDO1 KCNK9 CD28 ANKRD16 PHYKPL TEX14 KLHL32 CPTP
FKBP8 KDM3A NDUFAF2 NUBP2 RHBDF2 ANKRD12 SIGMAR1 HIGD2A LPL ERP29 ADA NUDT16 TMEM143 MINDY1 PTGES2 C11orf24 FAM174B SFTPA2 DHODH SPP1 USE1 TLR1 RPP40 GGT1 GALK2
MRPS14 PIM2 RPL27 TXNDC15 ACTL8 RPUSD1 MID1IP1 ATP5MGL EDF1 ZNF639 CD93 PDIA5 NTMT1 ZNG1B ESRRA LSS FAHD2B GIMAP8 ZAP70 YIF1A RCCD1 GOT2 EEF1A1 GNPTAB SIAH2
NTPCR SUCLG2 CLCNKA ITGB3BP HEATR5B H2BC15 RASSF5 CISD2 SEC14L5 SNAPIN SCAMP3 CCR1 SIRT5 ZBTB33 NAPRT DHRS4 RPL23 MPG ABHD12 SLC50A1 AP1B1 RPL35 NUAK2 ECH1 NDUFAF3
REPS2 DERL3 HEMK1 SLC25A17 MLST8 IFI30 ADAM23 MECR TNFRSF25 PTPN18 PTCD1 PDK1 IRF4 ENDOG TIMM17B TCN2 PARK7 EML3 PDIA6 ARRDC1-AS1 TYW1 TMEM14C TRIM65 DUT UQCRH
COQ9 BLNK OCEL1 PARP1 WDR72 CHRNB1 RGS14 GPRIN3 ATP8B2 ASMTL RNF126 C11orf71 TPST2 SLC29A1 KIF6 NPRL2 RPS3 METTL22 ZNF709 ENO3 RBIS TMEM134 CD86 CHST5 TRADD
TRUB2 PPIP5K2 ABHD15 PP2D1 NUP210 CSRNP1 BBLN LMAN1 C2orf81 AASDHPPT PRR34 HSD17B8 LINC01547 PMVK DDX19A NMRK1 NHLRC4 RASAL1 TRAPPC6A RNF135 SOD1 NLRP11 NDUFB10 GANAB RNPEPL1
RRP1 LYPLAL1 HADHA GPI POTEJ LDLRAP1 LMF1 ZER1 HSPA5 TMEM255B DUSP11 ABHD1 PSMB10 FSTL4 HM13 PRKN RAB36 PRDM1 NACA KLF15 MAP3K1 DRG2 HRH2 MDH2 PPP1R14B
ATP5F1B COMMD10 APOM SUSD3 BCKDHB LMAN2 UBIAD1 MRPS34 TMEM203 NSA2 RIMBP2 BLOC1S5 MRPL48 TAPBP BSCL2 IMPDH1 LILRB3 ENKD1 CYB561D2 RORC RPN2 CCR10 GIN1 UTP15 NECAP2
AUH COA4 PTP4A3 CHCHD10 WDR54 YBEY CDYL SMIM11 INTS13 MT1G METTL5 DDT ISCU GARIN2 SUMF2 C1GALT1C1 AGGF1 SEC16B KMO FAH TPO PDHA1 ZC3H3 MRPS21 GPAA1
TGFBRAP1 FGD4 IRF2 MIMS1 MIR1199 KRT15 ASB2 PLEKHH3 FADS2 LSM7 ATP7A STOM COX8A ARIH2OS NAMPTP1 FAM227B FAM3A SLC25A39 STPG3 EML2-AS1 HBA2 HNRNPUL2-BSCL2 EEF1B2 ASXL3 EXOSC1
PIERCE2 KARS1 IL10RA PDK3 CPT1A SULT1B1 HLA-E TAP2 RAB3IL1 ATP6AP2 NOMO2 RPS25 CD5 SNX17 CYB561A3 FARSB DNAJC30 CYP2C9 COPE LILRB4 SLC1A4 AFAP1L2 NELFE CTNS AFG3L2
MAT2B GLT8D1 GNL3 SNAPC5 MFSD1 HDDC3 TOP1MT RPL36 LENG9 ADAMTSL2 FEN1 WDR45 THAP5 AMY1C LY96 SLC6A6 H2AC8 NTSR1 GLE1 TMEM255A CGAS ITM2C RNF208 NPIPB6 TMEM179B
TERT SMAP1 ARSA MTMR10 EIF3E PLA2G4A KYAT1 FAM162A TXNDC12 CPT2 PTDSS1 RAP2B COQ8A B4GALT3 SLC35A2 MIF UBL7 NAA60 LYRM4 KIAA2013 EPOP DNAJB9 SLC25A3 FAM167A C12orf57
SRFBP1 ZNF598 PARD6A SCAMP2 CPEB4 DDX31 SSU72 LGI2 RPL24 MAGEA1 RPS15A SPRYD4 MCCC1 NRM ZBTB7C SSR4 KRT6C VOPP1 MICOS13 FLAD1 TMEM161A ACP5 TEX264 FBXW9 RPS5
CDR2 GGT2P COX5A ACTR1B THPO TMEM86B TCIRG1 TMEM80 PACSIN1 MBOAT1 SNN CBR3 SEC14L1 MFSD11 WDR18 CARMIL2 ARMC10 PEX11B SAMD10 CHCHD2 ARHGAP4 RPL30 CTRL MYO7A ANKDD1A
NUP153 VKORC1 HYOU1 PAAF1 CHRM3 LRRC7 GLYCTK SLX1B PFKM LRPAP1 RNASET2 EGFL7 NDUFS4 HNRNPCL1 CLP1 FBH1 TSPAN7 MYBPC2 MARCHF9 MTHFR H3C2 GRN ALDH1L1 ATP6V1C2 SLC25A46
CDC73 BICRAL MFN1 MMAB KMT5B NCF2 FSAF1 DPM3 DDX19B TSPEAR-AS2 TRAF1 CUL1 STARD7 NIFK ALKBH5 HBA1 MPIG6B DERL1 CYC1 TXLNG ACSF2 OAZ1 RCC1L ACY1 ZNF586
SNX29 OLFML2B CYP2C18 KIAA0930 TNFRSF8 NLRP7 LHPP ZNF749 TMPRSS15 PHF19 CELF4 STUB1 NDUFAB1 ACBD6 LRSAM1 ZC3H6 FDPS CCDC22 KIF16B PLK3 HSD11B2 TRIM47 UNC5A DLD EVI2B
FCRLA GGTLC2 TRABD BCLAF3 PCDH12 TLNRD1 SIL1 CARINH KRT6B BLK AMY2B ANKRD44 MUC6 EXOSC2 BCKDHA ZNF706 TSFM SSTR3 GAS7 ISOC2 MRPS9 RPS4X EMC3 PSMG1 MRPL55
MCTP1 SCRN2 KRT14 HAX1 DHRS4L2 SLC22A31 DAPP1 ZFP36L2 RPL35A PLCL2 KRAS ICAM1 CYP3A4 TKT KCNAB1 UBE2E2 RTCB GPATCH11 RBBP7 MTDH MOB3A ZNF580 OGT FHIT SELENOP
CARM1 GTPBP6 DDX59 TMEM231 DCPS DHX29 SF3B2 SNTB2 HELB PHKB PES1 BTD DMBT1 MCTS1 SDHA RPL10A C3AR1 RBM44 GRIA4 ZNF783 FGF17 LILRB5 H2AC15 KICS2 H1-4
ANO9 NME2 UQCRC2 CD37 CEP128 SH2D3C IL16 ABCD2 IRAK1 PRSS16 FPGS GGTLC1 RBM38 CYP2R1 GCNT4 SREBF1 TFB2M C1orf74 SH2B2 CYP4F11 THAP12 RASSF4 BCAP31 TGM4 PUDP
IL24 NT5M MZT2A VWA7 SMIM19 RBM18 PNLDC1 TIMM17A DNASE1L1 RPL17 ZNG1A EEF1E1 EVI2A ABCG2 RCBTB2 ACSS1 EIF1AD MCEE COL10A1 SUB1 GYG1 ALKBH7 GFUS SEC61A1 PLP2
DNAH10 NAA80 TMEM140 RNF113A ZNF296 TMEM116 MRPL21 MIB1 THOC7 BTN2A2 TTLL11 TAT NUDT2 SLC6A3 BCL2L11 TMC8 ZP1 NXPH4 ZNF182 COL9A3 WDR36 SURF4 SLC33A2 ALDH3B1 THNSL1
MEP1B CASP8 IFRD2 CA9 P2RX7 PPM1M PM20D2 TBL1XR1 RABEPK LEFTY2 FTSJ1 KAT2A PMF1 RPS14 H2AC11 ATP13A1 SH2D2A MMUT SMDT1 H2AC25 EEF1D RAB39A SNX15 LINC03124 SLX1A
TMEM223 ANG SDF4 RPUSD3 VPS35 GALK1 MAP3K21 DNAJC1 HMOX2 ARFGAP2 TGFBR3L TLR6 ARMC5 MRPS25 DR1 NOMO1 CYTH1 ATP6V1G2 NAMPT MAPK13 NLRP9 LPIN2 LBR GHDC TBCA
APEH PIGR UQCRC1 RPP21 SPON2 RNF187 TAF9 FSTL5 DLAT SLC16A14 AGMAT TSEN2 TMX2 NOB1 SPOUT1 TIMM13 SPSB3 TYMSOS EDA NKRF PLAC8 MCAT FLYWCH1 GFAP MZT2B
PCBP1 BARX2 TXNL4A KCNQ1 RPL37 SNRNP25 UVRAG NANOS3 XKRX NDUFAF1 CXCL10 CSF2RB NAALADL1 CENPM BMP7 UBE2J1 OLFM4 FBXO41 FBXL16 TAGLN2 PIGB PARN MRPS2 NACA2 MSMO1
POLR1H ATP5F1C INTS14 PADI4 LITAF ST14 RFFL ABCB8

Low expression (1416):
ITGA2B, C10orf88, USP18, RRP8, FBXW10B, SCARF2, TMEM67, CTAGE9, C6orf163, ABHD17B, WNT2B, AGBL3, PIAS2, KLHL22, CPLANE1, CEP41, NOXRED1, C9orf85, ARHGEF26, IKZF2, NUDT13, MTA3, FABP3, RAB13, LHFPL6,
WDR88, ZCCHC2, LYRM9, SLC25A18, PRSS12, GDF15, PGF, SLC9A7, EXPH5, L3MBTL3, ZMYM1, C1orf220, CACHD1, KLHL42, USP46, DGCR8, UBE2L3, STRN3, PGBD1, AP4S1, UFD1, BLTP1, ESS2, PEX26, UBE2C,
MTSS2, TMEM44, MED15, SUPT20H, DDX50, PAK1, ARFGEF1, SPIDR, ARMC9, MAPKAPK2, CRKL, SPA17, HK1, HACE1, UTRN, INPP5F, TOP3B, MICAL3, ATP6V1E1, KCNJ14, BTRC, MACF1, TENT4A, PGM2L1, SPRN,
ARL15, APH1B, MTG1, ZDHHC13, KIAA0232, DENND5A, KMT2D, AMMECR1L, WSB2, CLTCL1, INCA1, MAPKBP1, PCGF3, DCUN1D4, TIGD4, TMED8, CDIN1, AHDC1, IFT88, PI4KA, GOLGA8S, MAPK1, BTBD7, DGCR2, MCU,
B3GLCT, USP41P, ANKRD61, HNF1A, UBE2Q2, TCP11L1, SAMD15, FKRP, DENND5B, PRKCH, FN3K, HERC2, TWSG1, AGFG1, TIGD1, VTI1B, HABP4, PNMA1, TUBGCP2, STRN4, GNG10, MATCAP2, FERMT2, ECI2, PPP2R2D,
USP12, DYRK3, NIN, QRICH2, SAP30L, PDZD2, NUTM2E, BCL2L13, DDX60L, USP27X, ZNF70, TERF1, CCDC88A, KLHL5, ZSCAN20, DOCK3, GPR19, PTPN9, IRGQ, GALNT1, MAST2, PHC1, CAVIN4, NOTCH3, ERCC2,
HYI, AKAP7, ARHGEF10, FAM234B, LRFN3, CSRNP2, AREL1, ATG14, PPIL2, GPSM2, ROCK2, SUGCT, LIF, IQCJ-SCHIP1, RADX, DIAPH2, KCTD16, CHST10, ITGB3, PCDHGB4, EIF5A2, NUTM2F, STOX2, ANXA3, LINC01119,
GPRASP2, SCN8A, VLDLR, ITIH4, ZFAND4, CHD5, SMC1B, KCNRG, PRTG, LAMC2, SLC26A4, ARAP3, RTKN2, RNF157, ACTA1, C1QTNF3, NNAT, GPX8, SCHIP1, TAF13, OTULIN, NBPF1, LIMA1, PPM1F, HTT,
ENAH, MDH1B, MEGF8, ERCC6L2, TRIM16L, LATS1, TRIM33, SAXO6, GOLGA8N, WDR73, SEMA6C, CGRRF1, NUCB2, LYST, HDGFL3, ANKLE2, TRMT2A, DOK3, ADORA2B, ZNF143, HOOK3, ITGA10, RIN1, RFK, TP53BP1,
FBXL2, ASAP1, PTPN12, PPP1R37, LRIG2, MYO9B, CEP250, WDR45B, MAP4K5, MAP3K20, KIAA0825, MTCL3, IPPK, ADH5, RAD54L2, PIP4P1, TECPR2, MYL5, HIP1, SNAP29, ZNF12, PCNX4, MSANTD3, DIP2B, HIC2,
EXT2, PSMC1, STARD3NL, SMURF1, TRIP12, DZIP3, TADA2B, COTL1, LYSMD4, ZSWIM8, PAPSS1, ANLN, PRR12, NPLOC4, MED10, QTGAL, TAB2, SAV1, NSUN2, OTUD3, INPPL1, CHMP5, NUTM2A, PPP1R15A, CDCA4,
GOLGA6L9, SYT1, RDM1, GLDC, RTL5, DLX2, SPEF2, ARHGEF37, CEP112, APOC1, AFAP1L1, PKDREJ, ESYT3, CXCR6, RSPH10B2, ARNT2, TTC34, POPDC3, MSRB3, HMGA2, ALDH1A2, ACRBP, PBDC1, KDM6A, IL17RD,
SYBU, PPP1R9A, PRICKLE1, SOX6, DNAAF4, PCDHGA10, GSPT2, TIPE3, FBXW10, NUB1, TACR2, THBS4, GPRASP3, PTPDC1, POU6F1, TDRD7, DGKQ, REP15, RPP38-DT, CRTC3, ABI2, TP53BP2, LPGAT1, CCDC30, CENPBD1P,
TLCD3A, HIPK1, GOLGA3, HSP90AA1, RGPD8, PHF2, DRAM1, PLPP1, BCAN, CBLB, EIF4G2, DRC4, BICRA, NEIL1, PYROXD2, GABARAPL1, AFF4, AGL, MLLT11, TEX22, MAGED1, YJEFN3, ARHGAP17, ZNFX1, COMMD8,
CRY1, RIN3, CDKN3, TMEM266, RBMS2, ZFR, CALM3, TET2, ZDHHC7, WNK4, OTUD4, SAR1A, VASP, TNKS, FLVCR2, ZNF510, FSIP1, HSBP1, APAF1, RTL6, ZBED11, ICA1L, DLST, TBC1D2B, SLC25A29,
PBX3, MKI67, ZNF326, ZNF511, SCCPDH, SERHL2, BRPF3, FKTN, TANGO2, TNIP2, ZRANB1, SOS1, MIDN, DNAL1, ZNF846, SPIN1, SPINDOC, SLC25A1, ERCC6, WSB1, GJC1, FHDC1, PSMC6, ARHGAP35, TUBA8,
CDKL5, TMEFF1, RAPGEF2, NUTM2D, BOD1L1, EEIG2, CFAP184, SUSD1, POFUT3, ARHGAP11B, FAM187A, CD101, POMT2, MARK3, ARL16, RAD1, RWDD3, RETREG2, TSPAN14, ARPIN-AP3S2, CLHC1, NFU1, HECTD1, SYNC, LRRC37A3,
DZANK1, DAAM1, CEP89, ING1, KBTBD4, ANKRD52, KDM6B, KIF7, UBE2W, RCN2, CCSER2, SNX16, PSPN, PPP4R1, CTTNBP2NL, HECTD4, FAM13B, WNT4, SPATA17, ABLIM3, CATSPERE, MYLK3, TRIM6, CTAGE8, HOXA5,
IL9R, MUC4, PKIA, GEM, PCDHGA5, CTAGE4, KIAA1549L, SRRM3, RSAD2, HHIP, CMPK2, TMEM121B, CCNO, DZIP1, FLACC1, PBX4, CEP126, B3GALT4, OLFM2, CLEC11A, CCDC148, CCBE1, ACCS, PCDHB8, CILP2,
RNF217, SPAG16, PCDHB10, SLC12A5, CCDC40, SLC1A3, PCDHGA9, MEGF11, THSD1, ST3GAL4, NFIB, NUTM2B, ADO, SMAD9, GUCA1B, GOLGA6L19, RNF121, IL17RE, DGKZ, RSPH10B, ELOVL5, GPATCH1, PTGR2, GPR75, TBX19,
PPIL4, ROCK1, ZKSCAN7, MFAP1, WASF1, FYN, PROCA1, USP32, ZFP91-CNTF, AZI2, CLIP3, TP53I3, UBE2R2, PLK4, CCDC34, SOX4, HEG1, CCNJ, THAP7, CCDC137, B4GALT6, KLC1, LZTR1, ST6GALNAC2, AAK1,
TMEM260, PCDHGB7, HS2ST1, NUTM2G, NHLRC2, RNF24, TMEM35B, KIDINS220, PLRG1, ARHGEF7, SLC20A1, SIPA1L3, SLF2, HSD17B1, SCAPER, PIGG, NAB1, STK11IP, RTL10, PPM1N, MSRB2, RIMKLB, SOCS4, IBTK, KIAA0753,
OBSL1, SMG9, YTHDF3, ITGB1, UNC119, RNF146, HEATR5A, COMMD7, GNAI3, NRDE2, KIF3A, KLHL23, MARCHF5, ZNF585B, PHF13, STAG3, DCAF5, LRP4, USP47, C1orf52, SGSM2, TAOK1, RALGPS2, ATP10D, HIRA,
MIGA1, RNF25, CROT, GPATCH2L, MTA1, ZNF346, TBC1D32, ADD3, CHD8, DCUN1D3, ZWINT, TRIM45, CCSAP, TTYH3, RYBP, QRSL1, OAS3, CDRT4, FAT2, RNF2, ACTR1A, HLTF, SMURF2, STK38, RGPD5,
SLC35D2, CFAP251, MEX3A, NCKAP1, REST, GPRASP1, PCNX1, WASHC2C, TEC, COL7A1, NAB2, SNAPC1, ATG16L1, ZFP30, BMPR1A, FTCDNL1, GPC4, PFN4, SCN1B, HOXA3, GPR61, TMEM169, ABCB4, NRIP3, FAM209B,
EVA1A, CTF1, LRRC49, DACT1, RECK, HS3ST3A1, GPER1, GXYLT2, NNMT, ADAM21, MMP19, SLC25A27, CORIN, DNAH3, ASGR1, PRDM11, GNRHR, CUBN, TUB, CRPPA, CORT, VEPH1, PCDHB5, SYDE1, MOV10,
NYAP1, GJA9, PRXL2C, EFHB, TRIM68, TNFRSF19, AGT, HOXC4, HOXC6, PDE1C, CYB5A, PINLYP, TSPAN2, SHROOM2, NFASC, SEPTIN8, CEP131, RCOR1, IL17RA, PCDHGB3, LRRC27, DGCR6, WDFY1, PLSCR1, ERCC3,
ZFYVE9, TCEAL8, NCBP1, C9orf40, BAG4, KATNAL2, DYNLL2, DUOX1, PCTP, FSD1L, DUSP18, KATNBL1, MTMR12, TVP23C, FAF1, FANCA, ANKRD50, DQX1, PGM3, CFP, STK32C, WASHC2A, KCTD7, ATN1, DHRSX,
BCL2L2, EDRF1, DMD, WBP4, YLPM1, KDM5B, DOCK7, BAX, PLXNA3, CHST3, UBR1, GSTP1, CNTD1, SRF, NSD3, ADD1, SRGAP1, TRPC1, LRCH3, RMDN2, CFL2, KPNA5, RIGI, BCL6, WDR20,
FAM193A, EP400, MAP4K3, MTERF4, ZSWIM9, GOLGA8O, TBC1D8, VPS13A, ANKRD9, DISP1, CFAP44, RAB2B, ZNF292, RNF213, IL18BP, KCTD9, GOLGA8R, ZC3H14, AGO1, GAN, MLANA, PLCE1, GOLGA6L10, SLC44A2, CENPO,
PER3, ERF, ZNF362, ALS2, HIGD1A, GLRX3, KAT6B, CCNG2, ZFHX3, HSDL1, VEZF1, MAP4K4, FRA10AC1, ZFYVE21, EEF1AKMT1, VPS54, GPR180, INO80, SAMD8, YES1, RHNO1, ZDHHC20, C11orf58, TBC1D2, PGAP1,
RAD52, PRDM10, GINM1, PACSIN2, SFXN5, SLC71A3P, B4GALT4, TACC1, TULP3, DBF4B, MGST3, KIF5B, ENTPD7, COX19, LATS2, MYO9A, CDC26, TAMALIN, RFLNB, SHPK, TRAF3IP2, TSNAXIP1, PTBP2, HOXA10, VMO1,
CLUL1, THRB, ADGRD1, MORN4, SCUBE2, SPATA9, TEX15, PCDHGA8, TDRD12, KLHL41, DNAH12, SLC13A3, NEK5, BANK1, CECR2, TMEM88, PRCD, TDRP, NPB, HES2, LVRN, RSPH1, LARP6, LONRF2, CXCL2,
UCN2, SLC16A8, PCDHB3, PPARG, LRRTM2, LRGUK, RHBDL2, SLFN12, PCDHB11, HACD1, CCR7, ELOVL2, ELOVL3, RASSF8, SEC24B, RNF4, IKZF4, POLE, NSMAF, PPP2R3A, KMT2B, NUP98, LINC00999, LGALS8, ZNF154,
BRF1, CAPRIN1, R3HCC1L, DROSHA, CDAN1, TRAPPC12, NUBPL, RCAN3, PRR19, STRIP2, PHGDH, DYNC2LI1, TBC1D19, MMAA, MEIOC, HDDC2, CIC, ECHS1, TMEM263, LUZP1, PTPRCAP, TMEM221, ARHGAP5, EEF1AKMT2, GMFB,
ZYX, TAF1B, DBNDD2, ZFHX2, LIG4, PNN, OSMR, TJP2, CENPE, ZRSR2P1, REPS1, NRG4, KRCC1, SLC35D1, AKT1, SLC60A2, ERLIN2, ABHD16B, SEMA4F, ERCC6L, CCDC92, R3HCC1, TTLL5, ZNF507, DAB2,
PSMA4, KBTBD6, PSRC1, CREBL2, TTC28, CSNK1D, E2F6, CSDE1, STRIP1, CUL3, RNF130, ANKRD31, KIF3B, SDCBP, RGPD6, GOLGA8Q, KATNIP, ZMYM5, CHST14, SMARCD3, ZNF624, AGA, CCDC87, FOXM1, RFX2,
ASAP3, TYW5, MTMR9, CSTPP1, CSTF2T, FZD6, CCDC93, CCDC14, ARL10, IRS1, EGLN2, ZNF609, CC2D2A, FZD1, PHLDB2, SKAP2, C8orf58, SPG7, RANBP1, HYAL1, RTL8A, ARHGAP29, TRIM5, SPOCK1, GAL3ST4,
GOLGA8IP, DIDO1, SAMD4B, PATL1, IL20RB, PHACTR2, ZNF410, C8orf44, PDE11A, PLAC8L1, HOXA2, HOXA1, HS6ST2, PPP1R14C, EVA1C, TMEM74B, CASS4, PAPPA, SLC8A2, ANKRD1, TRAM1L1, GRIK1, TMSB15A, LOXL4, MYRIP,
NFE2, GPAT2, LONRF3, STC1, LINC01619, SNX7, IFI44L, RRAD, BICC1, ZNF469, H2AC16, MYL11, COL4A6, SIX2, GJA3, CACNA1G, STAR, SLPI, ULBP2, BRSK2, CFAP43, FAM186A, ARMC12, RBMS3, ZNF682,
FPGT-TNNI3K, ROPN1L, ANXA8L1, PDE10A, TFCP2, TCEAL1, VXN, BAAT, RBPJ, UBTD2, WTIP, NXN, MIER2, NAXD, CHMP3, CAMK2D, AHI1, INVS, DDHD2, SELENOW, MAPK8IP1, CYP2U1, TXNRD2, IGSF3, STOX1,
BBS5, PAK4, HSFX1, NEMF, PLD2, HSPA4L, SPATA7, SAE1, CFAP206, PARP9, LMO7, CBL, FYRD1, MIDEAS, PROSER3, LOXL3, BTBD8, MBOAT2, CRYL1, PIAS3, VAPB, MARK4, FRYL, VDAC2, SLC31A2,
ELOC, IFT54, PCM1, FBXW7, PPP2R5C, VPS18, BBS12, DUSP19, ANKRD27, NCKAP5L, HECW2, SLC41A1, DLG5, DOK4, USP11, CORO2A, SMG6, GBA2, AGAP6, NIPBL, ACTN4, EGFL8, C22orf23, WNK1, STAM2,
KLHL2, DNAH17, TSTD2, TM4SF19, MELK, RUFY2, ZNF433, TRIM2, WHAMM, PPP4R3A, ALKBH6, XRCC3, SMARCAL1, SNRPN, FHL3, FLNA, PCDHGA6, TPM2, DNAJC18, UBAP1, TPH1, GOLGA8J, ASPH, EXTL3, ZNF286B,
STAT1, ATXN7L1, CFAP210, QSOX1, CIBAR1, ARL13B, IPO7, PALLD, SKIL, CDKN2C, BAHD1, PPIC, BRCA2, FGD1, CCDC171, RNF216, SH3GLB1, RALGAPB, FST, G2E3, MEAK7, METTL2A, PGBD3, FAM53A, INAFM1,
DGCR6L, EFHC1, RPAP1, PRPF38B, DNAJC5, OTUD7A, LAPTM4B, BTG1, CATSPERQ, JKAMP, OPA3, TACC3, FRMD4A, XPNPEP1, GSN, PDZD7, PDP1, ZNF792, MECOM, ARLN, MAGI3, QSER1, TTL, CAMTA2, KIF27,
SPATA20, TBCEL, GRB10, NBPF12, GOLGA8G, GOLGA8F, C11orf42, LHX2, HOXA6, TP63, ACSBG2, GLRB, RGCC, CAGE1, CDH11, CDH13, CREG2, ERICH6B, DNAI7, GSTT2B, HSD17B13, CSTA, ZNF365, MAPK10, JPH2,
JPH1, CHRM5, IGSF11, ZNF69, FAM182B, ANXA8, MMP16, SMCO2, GSTT2, LGI4, HAS2, CXCL3, MID2, DNALI1, MUC5B, SYCP2L, SLC5A2, ERVMER34-1, KCNG1, STYK1, PIWIL4, ZFP2, GDF1, MRAP2, CYP39A1,
RCAN2, MAPK9, PPP1R36, PTK7, CPT1C, TIAM1, BZW1, FLCN, CRIPAK, NBPF11, HIPK2, NEK10, GBF1, ZXDB, SLC9D1, ATP6V1H, DNAH10OS, LMBR1L, HIF1AN, RBM39, SIN3B, SDC4, SPRY2, SNX8, SLC24A1,
OLFML2A, PFN2, KIAA1549, B4GALNT3, AXIN2, INTU, ANKFY1, ZC3H13, GPAT4, PDLIM2, ACIN1, SGCB, NEB, ZNF37A, MYLK4, SEPTIN11, CYTH2, SLC27A3, PROSER2, GALNT11, GFPT1, SMYD4, PGM1, RAB23, KPTN,
GPR161, SCUBE3, BCL7A, ABCD3, PLXNB3, CC2D1B, NCR3LG1, LYSMD1, ELMOD3, ST20, ANXA5, KIF13A, GPC2, GPAM, DDX60, ZGRF1, SLC9A1, SUCO, ZNF57, ZDHHC6, SLC35G1, CMC1, GPR137C, MAPK1IP1L, ANK2,
GNRH1, USP24, TSPYL4, HIVEP2, WNT3, ARHGAP21, AGO4, GGN, NAGK, MMS22L, ABRACL, ZDHHC8, HELLS, C1R, MAP7D2, CYB5R2, BRF2, CARMIL3, EIF5, MVB12B, SNX30, GLIPR2, SS18L1, TSLIG3B, CHPT1,
MAP1A, HIF1A, MTCL2, LIN7C, ZNF629, MICAL1, CTNND1, ARHGEF25, DNAJB14, CCDC71, ASXL1, CENPF, GNE, KATNAL1, KRABD3, NUP54, CERS5, MID1, MMRN2, USP35, DNAJC9, NUMB, LSM1, CTBP2, ZNF440,
SLAIN1, MOB1B, IFT70A, AHCYL1, SLC26A1, ZZEF1, HNRNPH3, FKBP9, IL13RA1, ZBTB4, VPS9D1, SH3YL1, BRMS1L, PRKCA, NEDD4, RP9, TFPI2, EFL1, TMEM184B, RWDD2A, RAI14, CEP162, DNMBP, C15orf62, TEX29,
POU4F1, WDR17, ALDH3A1, LYPD5, H1-5, AFF2, PDPN, TG, DRD4, NEDD8-MDP1, TAF7L, INHA, ZNF625, SALL4, EXTL1, MYO3B, CCN3, SYPL2, LRRC4B, HCAR2, ARMCX5, LRTM3, SLC34A3, HUNK, TEX56P,
TXK, RBP4, HIGD1B, FLT4, ZNF563, SGCD, RBPMS2, IL18R1, BDNF, CCDC38, KCNE4, SFTPB, ARSJ, TAL2, MIR9-1HG, FAM131B, DRICH1, SCN2A, SACK1A, ALB, HLX, ERBB4, IL12RB2, PRKCQ, SH3TC2,
ARHGEF33, TACR1, IL1RN, DRC5, BDKRB2, DUSP9, EFNB3, TNFRSF11B, CMTM2, CPZ, TMEM165, NSD2, MNS1, FKSG49, TRPM4, NRBP1

Gene list: rpmi8226
